Organism: Saccharomyces cerevisiae S288C
Source: Alliance of Genome Resources disease annotations
Evidence codes: IEA electronic annotation; ISS sequence or structural similarity

Associated genes (2):
- COG4 (Golgi transport complex subunit COG4): implicated via orthology, IEA based on COG4 (Hsa)
- ERS1 (cystinosin-like protein ERS1): implicated, ISS based on COG4 (Hsa) PMID:25860149

Disease: congenital disorder of glycosylation type IIj
A congenital disorder of glycosylation type II that has material basis in an autosomal recessive mutation of the COG4 gene on chromosome 16q22.1.
Identifier: DOID:0070262
Synonyms: carbohydrate deficient glycoprotein syndrome type IIj; CDG2J; CDG IIj; CDGIIj; CDG syndrome type IIj; COG4-CDG
Parent terms: is a congenital disorder of glycosylation type II; is a autosomal recessive disease
